# NCOR2 (nuclear receptor corepressor 2)

Organism: Homo sapiens
Source: ChIP-Atlas target genes
Method: ChIP-seq peaks within 1 kb of the transcription start site, averaged over public experiments; at most 1,000 genes are listed

Genes ranked by mean peak score (1000):
MAP1LC3B2, NAA35, GARS1, ZNF3, TIMM22, HARBI1, ATG13, MTRNR2L2, RAD51AP1, FERRY3, SMARCE1, SFSWAP, TACC1, HDAC9, TBL1X, ARL1, MS4A1, BRPF1, BIRC3, ARID3A, SNRNP35, ARMC8, SETD1A, LOC645177, LINC02909,
PPP1R37, MTRNR2L8, RYK, CMSS1, GGNBP2, PTK2, EXOSC4, NUCKS1, FBXO8, CEP44, UHRF2, VDAC3, CTTN, CDV3, TRIM38, RNF11, IL4I1, NBEAL2, NHLRC2, DCLRE1A, CD69, TELO2, CCL3, GPER1, EXOSC8,
PSMC3, BANK1, MS4A7, TMEM131, NIPA2, SUB1, DBNDD1, RPS6KA1, ASB2, CD53, NUP107, LAMP3, PAXBP1, CCL4L2, ATP2A3, PDE12, CCL4, KLHL5, NRROS, PLGRKT, HERPUD1, FSD2, GJA3, WDR74, RGPD2,
RGPD1, SLC2A5, PARVB, HSDL2, MRPL20, CHMP4B, CCDC146, NADK, DENND4B, CASP8, BCL6, SLC26A11, SGSH, RASSF2, PMVK, RBM47, LY9, RXRA, RPS20, H4C8, MRPS28, LIMD2, PRDM1, NCF1, TMED10,
ARSG, TRABD, CNOT2, NIBAN3, YARS1, ZSCAN31, IRF8, RDX, LNPEP, RAB4B, PPP1R16B, CDK14, TLR1, CD28, MEF2C, CD180, C16orf54, FCMR, PORCN, DEF8, TPT1, SP140, SP110, MDC1, JMJD1C,
CLTC, EIF4ENIF1, PPCDC, HELZ2, HYLS1, CLCC1, BPI, SLIRP, ALKBH1, SIPA1, SEC14L1, ARHGAP4, PSMA1, ICE2, STIM2, THUMPD3, ITGAL, CCL3L3, CCL3L1, IFRD1, RPL34, DYNC2I1, UTRN, CCM2, NUFIP2,
CYB561, WDR81, NOL7, TMEM248, RPS3A, RNF121, LOC100133315, C3orf86P, CORO2B, SOCS2, HEMGN, RFFL, RPAIN, NUP88, STAP1, ZNF764, RUFY3, RGS1, USP37, CNOT9, CAMP, EGR2, GPR132, DENND2D, CYBC1,
SLC16A6, ERLIN2, SERF2, ELL3, PLCXD2, LCK, KCNN3, SLCO3A1, GPR137, SMARCD2, SLC15A3, TOR1AIP1, RAPGEF6, TET3, STAT1, TSLIG1, TIMM9, KIAA0586, LOC283710, NSUN6, SFT2D3, MKLN1, ZEB2, CD79A, PARL,
SCAP, CFLAR, IL16, PRPF40A, ARL6IP6, NFKBID, WTAP, SOD2, SLC39A8, RUNX1, UBB, TIPE1, ILF2, LST1, DUSP6, MICAL1, FASTKD1, POU2F1, IQGAP2, REPIN1, NFKBIA, CRYBB2, TMEM37, DNAJB2, GHRL,
ELMOD1, ZNF529, ARHGAP25, BTRC, TNFAIP1, IFT20, KLHL14, PIK3CG, MTF2, MAPK10, CCNL1, TMEM131L, MAP3K9, LSP1, SMIM14, EIF2S3, HUS1, TLR4, ST8SIA4, NME1-NME2, NME1, SMG6, TMBIM1, SLC7A11, ZFYVE26,
RASSF6, SPN, MDM2, IDUA, RBBP5, ANKRD13D, S100A9, LDLRAD4, TBL1XR1, NFX1, TNRC6A, UBQLN1, SNRPF, LPP, RHEBL1, RASGRP2, CD164, ARHGAP45, RNF220, DCTD, COXFA4, LONP2, ABCC11, RPS21, RAP1GAP2,
P2RX1, TRMT6, RABEP1, MCM8, AGAP2, RGL2, GBA1, AFF3, TOGARAM1, KLHL28, UXS1, PCBP2, SYK, DGKD, TNFRSF1B, TRMT1, PISD, CXCL8, MTRNR2L9, RAPH1, HHEX, TARS3, SDE2, ULK4, RPS5,
MRPL53, PNISR, PI16, LTB4R, ZNF101, TIPARP, RPL27, SLC22A4, PLEK, KCNIP4, CLIC1, BAIAP2L2, CUEDC1, HIKESHI, GPR18, CPNE5, POLG2, TBKBP1, USP15, SMIM10L1, PRH1-TAS2R14, NEDD9, C6orf89, SERP1, EIF2A,
E2F5, CD274, RAB7A, FBXL19, NBN, LCMT2, MAPDA, FAF2, ARHGAP30, CSRNP1, TBCK, MED14, ARHGEF2, AIMP1, RALGDS, PLA2G7, MAPK1, ITGA4, ARID5A, APBB1IP, WT1, CLDN12, NDUFB7, LPXN, SH3BP2,
RPL35, FRA10AC1, ARPC5L, CXCR3, ZCWPW2, RASGRF1, AZI2, ZHX1-C8orf76, ZHX1, CNPY3, KRTAP9-6, TES, ANKRD28, ICAM1, HBP1, ODAD1, TRAPPC2, POU2AF1, OFD1, IL1RN, PNOC, MTA3, COG3, CLEC7A, FLOT1,
RNF149, NT5C3A, MRPS10, CD79B, GALNT3, STK40, GPR84, TTF1, ABCG1, MYO1G, C15orf62, FGR, CD1A, VAV1, UQCC2, MED23, DNAJC14, STOML1, SELPLG, PML, PLAUR, TIMMDC1, TMCO1, RRM2B, NAPSA,
LAPTM5, EIF3M, ZNF215, TIPE2, RLIM, OXER1, KDM4D, CWC15, FGD3, SSBP1, TARS1, SLC37A2, KDM1B, MEMO1, SLC25A51, MFAP3, FAM193B, FAM114A2, TRPM2, TANK, NCF2, MRPL34, HNRNPD, TMEM101, CYBA,
CSNK1G1, VPS29, RAD9B, MDM4, LRP10, N4BP2L2, MANBAL, NEK6, CBLL1, USPL1, PNRC1, HMGB1, ORC4, MBD5, GOLGB1, RGS19, OPRL1, YKT6, RRS1, YPEL5, SCNM1, LYSMD1, BCL2A1, TTI1, TAF2,
RPRD1B, PRPF6, KRR1, AOAH, NFKB2, FADD, CD86, ATAD2B, WDR7, VTA1, DYNLT4, TATDN1, PCNX3, NMBR, NDUFB9, MAP3K11, EXOC6, ESCO1, CHI3L1, CCDC59, BTBD19, CSK, CD19, CYB561A3, COPS4,
STING1, SLC35A5, PTGES3, ATG3, SS18, SSBP2, ZMYM3, TLR6, STK32C, AFG2A, NUDT6, LRRC27, SLC44A2, PHF12, SLF1, MX1, KIAA0825, PLEKHG1, RAC2, MYO18A, GPS2, ZC3H15, HLA-DMB, GPATCH8, EVI5,
MSL2, SLC18B1, SNX2, ELAVL2, DYNLRB2, DPH7, CYP4F11, TPD52L2, CIITA, CFL2, UPF2, KCNJ1, H6PD, FSCN3, BIN2, ROMO1, NFS1, UBE2G2, TRIM14, HEMK2, PSD4, PRDM15, SCAMP1, GTF2B, RPL3,
RGS14, KMO, IRAG2, RASAL3, NFATC4, KCNH8, NOTCH2NLC, SBNO2, PPIH, DTNBP1, CYP4F3, ARHGEF18, KNOP1, CCDC149, ZBTB18, TAL2, EIF2B2, STAT3, ABLIM1, SCAND1, POMP, HSPB1, CRNKL1, CFAP61, SNX16,
COA6, TMC8, GFOD1, GBE1, CTR9, HTR3A, APOBR, DBP, INO80C, ELP6, RPL29, PHAF1, BACH1, GFM1, SELENOH, POLD4, H2AZ2, PRICKLE1, THAP1, IL18RAP, IFITM2, GPBP1, DOCK8, GSN, ADORA2A,
NR3C1, ALOX5AP, CCL5, ARMC5, TREM1, TMA7, KLHL6, CCDC51, NEIL1, SH3TC1, IMPACT, BRIX1, STOML2, MPG, ITGAM, SMYD5, RPS26, LRRFIP2, ASB8, NUF2, CXCR5, RESF1, CCNI, MCRS1, VASP,
TXLNB, CHMP7, PRIM1, DHX8, CTNNB1, UTP23, ARHGAP24, SIRPB2, KDM5A, HAX1, CCDC77, VIRMA, LIMS1, TXNDC9, MYL12A, EIF5B, AGTPBP1, GSPT1, BIRC2, MRPS23, LRRIQ3, FPGT-TNNI3K, FPGT, EVL, DOK3,
RASGEF1B, PMPCB, PDGFD, LMO2, TBC1D22A, SPATC1, PARPBP, NUP37, IL1RAP, CD68, AVIL, LAX1, GNAI3, DPP9, ARHGAP15, YME1L1, TPM3, SIRT1, IQANK1, FMO4, SACK1H, PPP1R11, LARP4, IL21R, ZBTB45,
TNFSF15, PSMB7, FIGNL2, SARAF, ILF3, IL3RA, CCZ1B, TM6SF1, PIK3R1, RB1, BTLA, AIF1, CD1D, CCDC174, RNF166, NACA, ICAM2, GP6, EHMT1, ZGPAT, STX18, SLITRK3, PSMA6, NEK9, ARL5B,
ARFRP1, ABT1, SNX17, IFFO1, EIF2B4, CD55, C16orf86, TCF4, SNRNP200, PPP6R1, MED18, EVI2B, PRDM10, CYB5B, TMEM154, RPTOR, PGK1, ZBTB43, NOTCH2NLB, SF3B4, BUD13, BHLHE40, SORBS2, SH2B3, DDX18,
SLC9B1, RAB27B, TSR1, SGSM2, PAFAH2, SURF6, CHST7, TRAPPC4, RPS25, PUM1, FAM227B, DTWD1, CUL9, PDE8A, NAA20, AURKAIP1, TESPA1, CCAR2, TMEM229B, PARP8, LRFN4, HELB, TRIM23, TRAPPC13, SHLD3,
OR7G2, ETFRF1, DNAI7, REL, PEX2, NDUFS7, B3GALNT2, TLR9, SIRT6, SIGLECL1, ANKRD24, WWOX, NEIL2, INTS1, CEP85L, ZBTB25, ZBTB1, TWNK, MRPL43, TRIB3, S100PBP, ACSS1, ZNF443, TMEM186, TCEANC,
PMM2, XRCC5, TLL2, RANBP9, PRKRA, POLE3, PJVK, MNS1, INTS12, GSTCD, C9orf43, THYN1, RPS12, MYL5, LAIR1, H4C12, EIF1AD, BANF1, ATP5ME, ACAD8, WDR5B, ZNF740, SLC16A3, EFNA5, CSAD,
TXN, SENP1, RAB11FIP2, PLSCR1, PFKM, NOTCH1, GPCPD1, DNAAF2, SLC67A1, PRL, LATS1, CSTF3, NSUN5, NME7, HSH2D, CD83, BLZF1, ZNF33A, S100A8, GALK2, COPS2, RABGAP1L, MRPS18C, LOC100289561, HELQ,
DNAJA2, ARF4, VNN2, RPS6KC1, METRNL, IL12RB1, ZBTB38, STAMBP, PSMD3, PEX3, ADAT2, ZNF407, TTC21A, RFESD, NFXL1, MILR1, LRRC34, GORASP1, ZZEF1, TMEM127, KDM1A, CYB5D2, CIAO1, SUSD1, EHD1,
CHD1, CFAP276, TMBIM4, SLC39A6, CPXM1, CDC73, TNPO1, SRBD1, STMP1, PALM2AKAP2, LUZP1, FNDC11, FCRLA, FCN1, DNAJC16, CD40, TATDN3, SDR39U1, NSL1, NOTCH2NLA, MRPL1, FBXO22, LILRA2, ZBED11, PIK3R2,
MRPL44, ENO3, CTNNBL1, UROS, TDRD7, SDAD1, FADS3, ERI3, BCCIP, TEX10, SELENOI, SDHD, LPAR5, INTS10, ADGRF3, ABCB4, SLC35F5, SLC30A4, ERLEC1, ASB3, SNRPE, RPF1, NUP58, MPPE1, LINS1,
HBS1L, ETFBKMT, ASB7, ADPRS, PSMB6, GCSAM, LYPLAL1, LRRC47, INO80B, FGD4, FAM13B, ZNF608, TRAF1, NOTCH2, TXNRD1, TNFRSF17, SPTLC3, SLC25A36, RAD52, PPIL3, NPIPB2, NIF3L1, DAPP1, SLC25A32, RABEP2,
PRAME, MAP2K3, IPPK, DCAF13, SLC26A4, PRKACA, HOMER1, CACTIN, PSMD9, HPD, UCHL5, TSN, RO60, RNASE2, PPEF2, P2RY12, GEMIN7, DEGS1, WNT2B, PRKAG1, MYO1F, ING1, SCP2, SCAF1, RFC3,
RBM25, FCHO1, CWC25, CDON, LRRK2, U2SURP, TSPAN32, TFG, PSMD1, PNO1, NFIA, DNASE1L1, CAB39, C11orf21, TASL, MYCBP2, ISG20, CTSZ, CNR2, USP9X, RPS16, MTMR6, GOLGA1, COPB1, ADGRE2,
ZNF567, SPPL2B, RPL37, MAP2K6, LSM7, DSE, PPIG, KMT2D, HSPA9, ALDOA, SP2, PLPP2, NDFIP2, MS4A3, KLLN, FAF1, ECT2, CYS1, CRTC2, COPS7B, APOL6, AKT2, ACBD3, ST7L, LAMTOR3,
FBXO40, CAPZA1, SUDS3, SKIC2, SF3B5, SAR1B, RAB3GAP1, NELFE, GALE, ELF1, TSFM, SRSF2, MRPS16, MFSD11, AFF1, MIGA1, GMFG, CTSG, COMMD2, TRPM6, SIAH1, PHF5A, NR1H2, LOC643802, LAMB3
